# COL20A1

Organism: Homo sapiens
Source: Harmonizome dataset Pathway Commons Protein-Protein Interactions
Set type: interacting protein
Association: protein-protein associations from low-throughput or high-throughput protein-protein interaction data
Measurement: association by data aggregation

collagen, type XX, alpha 1.  (NCBI Entrez Gene Database, 57642)

Genes (13):
PPIB, P3H2, COLGALT1, COLGALT2, TEX11, PRKCZ, P3H1, PLOD1, CRTAP, P3H3, PLOD2, PLOD3, FYN

Link: http://www.ncbi.nlm.nih.gov/gene/57642
